# NAD+ nucleosidase activity

Organism: Bos taurus
Source: Gene Ontology annotations
Aspect: molecular function
Evidence codes: IBA biological aspect of ancestor; IEA electronic annotation; ISS sequence or structural similarity

Catalysis of the reaction: NAD+ + H2O = ADP-D-ribose + nicotinamide + H+.

Genes annotated directly (2):
- SARM1 (sterile alpha and TIR motif containing 1): enables, IEA; IBA
- SIRAL1 (SIR2 antiphage like 1): enables, ISS

Identifier: GO:0003953
Synonyms: beta-NAD(+) glycohydrolase activity; diphosphopyridine nucleosidase activity; DPNase activity; NAD glycohydrolase activity; NAD nucleosidase activity; NAD(+) glycohydrolase activity
Parent terms: is a hydrolase activity, hydrolyzing N-glycosyl compounds
